Organism: Homo sapiens
Source: LncTarD

Negatively regulated targets (1):
- WNT3A (Wnt family member 3A): Osteomyelitis, transcriptional regulation, tumorigenesis(-); PMID 34492499

Regulator (lncRNA or gene): NONHSAT009986
